# abnormal taste sensitivity

Organism: Mus musculus
Source: Mouse Genome Informatics, Mammalian Phenotype annotations of single-gene genotypes

changes in the ability to perceive a particular flavor(s) or suggestion of something imparting a flavor by the chemoreceptors of the gustatory system

Genes whose perturbation gives this phenotype (12):
- Entpd2 (ectonucleoside triphosphate diphosphohydrolase 2): Entpd2<tm1Srob>/Entpd2<tm1Srob> PMID:23959882
- Ffar1 (free fatty acid receptor 1): Ffar1<tm1Dgen>/Ffar1<tm1Dgen> PMID:20573884
- Ffar4 (free fatty acid receptor 4): Ffar4<tm1Sdmk>/Ffar4<tm1Sdmk> PMID:20573884
- Gnat3 (G protein subunit alpha transducin 3): Gnat3<tm1Rfm>/Gnat3<tm1Rfm> PMID:8657284
- Plcb2 (phospholipase C, beta 2): Plcb2<tm1Dwu>/Plcb2<tm1Dwu> PMID:12581520
- Rgs21 (regulator of G-protein signalling 21): Rgs21<tm1.2Dski>/Rgs21<tm1.2Dski> PMID:29701767
- Scn7a (sodium channel, voltage-gated, type VII, alpha): Scn7a<tm1Mno>/Scn7a<tm1Mno> PMID:11027237
- Soa (sucrose octaacetate aversion): Soa<a>/Soa<a> PMID:9402622
- Tas1r3 (taste receptor, type 1, member 3): Tas1r3<tm1Jolc>/Tas1r3<tm1Jolc> PMID:19244541
- Trpa1 (transient receptor potential cation channel, subfamily A, member 1): Trpa1<tm1Kykw>/Trpa1<tm1Kykw> PMID:16630838
- Trpm5 (transient receptor potential cation channel, subfamily M, member 5): Trpm5<tm1Csz>/Trpm5<tm1Csz> PMID:12581520; Trpm5<tm1Sdmk>/Trpm5<tm1Sdmk> PMID:16355226; Trpm5<tm1Dgen>/Trpm5<tm1Dgen> PMID:19244541
- Trpv1 (transient receptor potential cation channel, subfamily V, member 1): Trpv1<tm1Jul>/Trpv1<tm1Jul> PMID:19244541

Further genes annotated to more specific terms (8):
- Calhm3 (calcium homeostasis modulator 3)
- Cnr1 (cannabinoid receptor 1)
- Pou2f3 (POU domain, class 2, transcription factor 3)
- Slc6a1 (solute carrier family 6 (neurotransmitter transporter, GABA), member 1)
- Tas1r1 (taste receptor, type 1, member 1)
- Tas1r2 (taste receptor, type 1, member 2)
- Tas2r105 (taste receptor, type 2, member 105)
- Tmc4 (transmembrane channel-like gene family 4)

Identifier: MP:0001986
Parent terms: is a abnormal gustatory system physiology
Child terms with annotated genes: abnormal sweet taste sensitivity (9); abnormal bitter taste sensitivity (9); abnormal sour taste sensitivity (1); abnormal salty taste sensitivity (4); abnormal umami taste sensitivity (7)
